Gene list: Anterior cingulate area, dorsal part, layer 1
Species: Mus musculus (genes given as human orthologs)
Database: Harmonizome dataset Allen Brain Atlas Adult Mouse Brain Tissue Gene Expression Profiles
Set type: tissue
Association: gene-tissue associations by differential expression of gene across tissues
Measurement: gene expression by in situ hybridization

High expression (1240):
TIMM13, GNL1, PRDM15, RALGAPB, GFRA2, DHX16, PJA1, FRY, LACTB2, RAB20, FXN, ADAM15, OGFOD2, SYNGR1, VPS33A, HSPBP1, PLPP7, OR4E2, SEC11A, CTTNBP2NL, CD72, SMYD3, MMRN1, HIGD1C, NEU1,
GPAT4, CSRNP3, YEATS4, EMC2, NLRC3, DDX3Y, EIF2S2, NLGN1, ASTN1, ARL16, NIT1, BRSK2, LHFPL4, GSPT2, DNAJC14, OAZ1, FAM234B, WEE1, CHIT1, DDIT3, TFAM, HEG1, ADCY2, TM4SF5, ST3GAL5,
OR2AG1, SPRED3, USF2, LRRK1, MAPK8IP3, C1orf52, TRUB2, SPECC1L, ARFGAP2, YIPF1, CAB39, ATL1, SLC61A1, KIAA1549L, HKDC1, ADAP1, VCF1, WDR83, FOXD4, CYRIB, SEPTIN9, EPOR, NR2C2, TIMMDC1, FLNC,
SPG7, RNF114, PPP4R2, EXD2, TNFRSF11A, GRK6, COX18, KCNN4, CREG2, IFRD1, CYC1, MMP17, THY1, C12orf57, CYP2C9, COG3, B3GALT1, MRPL48, NCBP2, ZBTB7B, RPAP3, BLVRB, DNAJC6, TNNC1, KDM4D,
MDM4, ARC, EBI3, WBP11, ATP6V0C, LDLRAD4, CCDC71L, CAPN5, POP7, CUEDC1, MTARC2, CAMK1G, KCNG2, UBE2D3, IDS, TPD52, SLC3A2, LSR, FAM220A, CXorf65, TEX30, CSPG5, PSMB4, PMPCA, MEGF9,
ST8SIA3, KCTD13, ZAN, MIDN, OPCML, MTMR12, NUDT3, FXYD7, SLCO6A1, CTDP1, ATP1A1, BAK1, SSB, DUSP7, GIT1, VMP1, DNAJC21, CYP24A1, PTGER3, CSNK1G1, COPZ1, GON4L, PPRC1, ING2, RAB6B,
CACNA1S, CHD1, FAM216A, WIPI2, STXBP5, ADRA2C, CDK10, DOCK5, CNOT8, OR5I1, CDK2AP2, PGAP4, MRPS34, PKD2L2, ETFBKMT, OR1D2, BLTP1, EPOP, TES, FAM131B, PKN1, GATA1, MARCHF9, SAR1A, ATG9B,
APBB1, RIMBP2, MTMR6, PSMB10, GNL2, TBXA2R, ABI1, ROCK2, MYO18A, MZF1, RCN3, DTWD1, ANKRD27, PTPN14, UPF3A, LPCAT1, NOXRED1, PI4KA, RILPL2, GRM3, KIF21B, TOM1L1, PHF5A, BOD1, NXPH2,
DHDDS, PDE4DIP, KLHDC1, SERTAD2, RAPGEF5, DECR2, FGF2, WDR62, RBM45, MXD1, CDK7, CASP16P, PCDHA6, PRKACB, MAPK8IP1, VSIG10, UBR3, MAPK1, ATP6V0E2, NOS3, PDAP1, CTSA, ROS1, LRCOL1, NAPA,
DPEP2, SPOCK1, RMC1, EIF2S1, ARFGEF3, UTP4, SUPT6H, LEO1, STAU2, RAB1A, SH3YL1, MED25, C6orf62, TMEM45A, B3GNT1, KISS1R, C4orf46, DAXX, BECN1, TRIB1, PLA2G4E, LOC101929327, SLC23A1, ATP8B2, IER5L,
NLGN3, MYL2, CRKL, DNM2, RNF8, HTATIP2, LYRM1, MAN1C1, LRP3, NCEH1, ZNF616, OBP2B, PRR14, SERINC4, WFDC8, FABP3, RALY, EIF1AD, STX7, TTYH1, DPP3, C5orf63, NLN, CYB5R4, SERPINF2,
CIB3, DTX2, TAGAP, VPS45, PAX7, DMGDH, KLF15, ADRA1D, DYRK2, LY6D, LRP4, UBTD2, GPR26, HEPHL1, ZNF365, CALHM6, PHYH, SH3GLB2, MCAT, PIWIL2, NUBP2, CSNK2A2, CCDC125, KCNH7, PRKAR1B,
SKIC8, SLC39A1, ANKRD39, TLK1, PSAPL1, UQCR11, VPS4B, TRAPPC11, ARID5A, HIVEP3, JAGN1, RPE, KIAA1191, HSPH1, LSM11, RPH3A, SS18, PFN4, BCOR, UBE2O, MATR3, FGG, PRAG1, DIS3L2, HPGD,
CFP, LZTR1, MRFAP1, BMF, MFAP5, CASC3, SRPK2, TOM1, TXLNG, PHETA2, WDR26, CDC50A, MED28, NOL4, LEP, APBA2, AMD1, NEURL1B, TXNDC2, RBFOX2, CEP89, H2AC15, OSBPL3, SPIRE1, SUSD4,
ARHGEF25, ROR1, KIF24, CXXC1, RPL15, ZNF787, POLR3H, KRTAP15-1, EPHX4, ZNF354B, DIP2B, CXorf66, COX7B, SLC25A14, TRIM63, C9orf40, NSMCE2, FAM151B, ITPA, TCTN2, NIPA2, SQLE, HECW2, DHX36, ATF6,
FBXL8, PDCD2L, MRAS, DCSTAMP, MYH10, PHAX, UXS1, NDUFAF3, LOC646862, MYSM1, RAN, DDX50, YBX3, USP4, NUP58, HEY1, MAF1, FBXO25, FOSB, TRIM11, GRB2, KDM5C, TOR1AIP1, PJVK, TSPAN5,
CHCHD2, ALDH1A3, CDC27, RTN4RL1, SRM, MVP, EXOC7, FBH1, SCHIP1, TMEM196, SUCLG1, UBE2D1, EQTN, SPRED1, SGSM2, FUT4, AFAP1L1, R3HDM4, STRAP, CCNB3, GLT8D2, GREB1L, RNASE9, ETNK1, CIB2,
NDST3, ANGEL1, ATP6V1C1, MLF2, RPS19BP1, OXA1L, COIL, CPEB2, IPO7, RNF4, DR1, KCNH3, ACMSD, SH3TC1, PIR, MECOM, TSNAX, CACNB1, NTRK3, FUBP3, ARNT2, TEX11, MTHFS, RAB33A, MAPRE3,
FAM117B, PPP1R1A, RUFY2, PISD, ANKRD33B, CCDC66, UQCC6, NGRN, LRRC71, CDK13, ABHD14A, SCN2A, PM20D2, GIPC1, XCL1, CNOT11, NOCT, CARNMT1, SPSB3, HYCC2, ATXN7L3, UBE2E3, F13B, CLEC4D, TFEB,
RGS4, CTU1, SMURF2, DNMT3L, C19orf53, DCTN4, MED14, ASB1, CREBBP, DYM, NAA25, JMJD1C, USP27X, WRNIP1, ABR, OSBPL2, EEPD1, ROCK1, MRPL18, ATF7IP2, TTLL11, FGFR1OP2, FANCI, INTS15, HAUS1,
CDIPT, CYB5D1, NDUFA12, ATG9A, TMEM74, MED22, THADA, NABP1, FGF5, SH2D1A, SLC16A3, IGFN1, AP2A2, ABRACL, EGR2, POP5, PIP5K1A, ZGRF1, RGS13, CDK11A, WHR1, FBXW7, MIS12, ITGAD, ELP1,
VPS8, ZPBP, SLC12A6, USP37, INTS7, TRPM1, BCL11A, OSTM1, GTPBP2, SPOUT1, B3GNT7, SH2B2, HINT3, MOCOS, WDR47, CLIP1, MPHOSPH8, LRRC73, RAC1, DYNLRB1, HDGFL2, DARS2, SSBP3, METRNL, CLCN2,
LBR, UGT1A1, TEAD1, ITM2B, LDB2, UNC45A, TWF2, RAB11FIP3, CHRNA9, PTDSS1, KCNB2, ZNF697, TICRR, SORT1, MAP2K2, ABT1, NEURL2, OVOS2P, XKR6, FBXL14, ADIPOQ, RPL27A, ZNF341, HIPK3, EVC,
KCNV1, TMOD1, MMGT1, ARL14, BAP1, FOXK2, NDUFS4, RAPGEFL1, ZDHHC8, SLFN5, HDAC9, C1QTNF2, PGK2, NDUFB6, SLC22A25, PADI4, VPS36, ZNF180, PPP1R11, CCDC28A, BANK1, KLHL22, GK5, GPR150, ZNF3,
INIP, KLHL34, USP14, CSTF2T, NDC80, BPIFA2, CNTN4, AOC3, C15orf40, SLC66A1, LIPF, OTUD4, AQP2, CLBA1, RGS9BP, MYO15A, RGSL1, RAB40B, ABHD2, FSCN1, CRYBG1, ATF1, S100A6, ZNF280D, CHN1,
IPO5, MIA3, DERL2, SIDT1, PITPNM2, AFG2A, ACTN2, SVIL, MAPK4, CHCHD4, LTBR, POP1, RBM15, CAMSAP2, PSMB2, YY1, SSU72, TMEM119, THAP11, IGSF9B, ANGPT4, CAV3, MAN1A2, CSN2, CLEC18B,
TAF1, RHOC, HMGCR, TNFRSF13C, SNX24, OR4Q3, TNFSF4, NAA30, MSL3, PTEN, CRYGS, CA5A, CD3G, HOXD1, DCTN6, MEI4, SEC61A2, DUSP6, MRPS18C, NEUROG2, SEC61A1, ISG20L2, JPT1, MPHOSPH10, LGALSL,
ECHDC2, FERMT2, SACK1B, WDR17, ZNF565, REG1A, FBXO22, RPRD2, DMRTB1, TLE2, GARNL3, NFXL1, ARHGAP10, PREX1, BYSL, SLC4A3, PTPRCAP, FGF9, OMD, ZMYND15, TRIM23, RAD18, ZGPAT, C17orf67, SUN1,
CPNE8, EXOC5, STAR, DNM1, KDM5B, POLR1C, CENPM, RUFY1, BRICD5, SPATA31G1, WIPF2, RAP2A, SYT16, ZC3H10, GABBR1, TLCD2, PDE4B, ARHGAP1, NUPR2, TIA1, MTERF2, GSX2, EP300, ACVR1C, CRTAM,
PSD4, AGMO, PDZRN3, HOXB6, CCDC154, GPR33, CIP2A, LOC102723899, UTP25, TADA1, TMEM121, SLC27A5, CUZD1, FARP1, GOLPH3L, SSUH2, LAMP5, GPBP1, DNAJB14, GPR179, RBPJ, NWD2, EGR1, SKAP2, DMTN,
OR13C8, ZNF366, GPAT3, LTC4S, MRGPRX4, SLC5A2, NOTCH4, LACC1, FCF1, ATG12, WDFY4, PRDM6, PDPK1, STARD8, SPATS2L, BRAP, NPAS2, WDR48, RORC, DOK1, ATP6V1F, JPH2, LINGO2, WNK2, PSMD8,
NECAP2, BORCS7, PSMB6, METTL25B, GMEB2, ZNF627, SIRT7, MPST, POLB, STOM, ADAM21, CHD1L, PIK3C2G, ACER3, CNEP1R1, BTBD10, PABPC1, CABIN1, GARIN5A, PURG, FBXW4, NR4A1, STX1A, CPNE5, TANGO2,
LEMD3, ZFAND3, MAP3K10, ECT2, CFAP20, LRTM1, PPAT, ITPKA, TAS1R3, GML, OAS2, IL6, MIER2, HMG20A, PALMD, PAPOLB, RNF144A, PRMT2IP, POLR2D, NDC1, THPO, TMBIM4, C11orf68, SHD, NOTO,
SLC67A1, RLN1, RDM1, DDRGK1, CCDC38, COA8, S100A3, FMO3, MELK, ZNF436, DYNC1H1, KALRN, TAOK2, INTU, USH2A, TOR2A, RAVER1, OR51I2, CSTF1, SCP2D1, CADM2, KRT6B, GNL3, PRR9, ARHGAP32,
SMARCC1, IL2RA, PLCB1, TMEM240, SLITRK1, ATAD1, ZCCHC4, GLT6D1, MYOD1, PYGO2, RUBCN, PDCD6, LIPG, OTOP2, NGEF, MORC1, RPA2, LYPLAL1, ADAMTS9, DACT2, PRP4K, C1orf146, FOXC1, CXCL17, RNF20,
CBFA2T3, ENC1, FGD1, ITGB3BP, CD36, NRN1L, HAUS5, PTER, GRM6, KIF4A, STRA13, ATOH8, VAMP7, LCTL, EGLN1, OR4D6, MED23, KCNT2, PHF7, UBXN2A, OLFM1, DPP7, VIPR1, AMZ2, RTN4RL2,
KCNJ11, DENR, CKB, CYYR1, AQP3, RPS6KA3, LRRC41, ITGAV, RTL6, PCDHGC5, AHCTF1, SERTAD1, MRTFA, ADAMTS6, BORCS5, PLAC8, GPD1, SYTL2, DCTN2, SLC36A2, UCHL5, VPS13A, DAPP1, PKNOX2, GAREM2,
VPS26A, NCAN, EPYC, RIIAD1, BTBD8, HUS1B, TMED9, LYSMD3, BRD1, DNAJB11, HIVEP2, FCER1A, KIAA0319, CENPP, KCNK15, GRM7, FBXL17, GP9, SMARCA4, PCED1B, SMC4, FUNDC1, SRGAP3, PTGS2, CD53,
SHISA5, SMTNL1, KATNAL1, NOS2, ZNF512B, HIP1R, SAP30BP, CENPK, SLC25A46, HNRNPH3, SMAD9, SOX15, CDKN2A, RAB26, ZSWIM2, FHL2, C10orf88, DHX37, SLITRK5, CCK, ASGR2, NUP188, MYL1, AATF, ZNF22,
PRORP, GLG1, MFAP3, RAP1B, NCKAP1, RGS20, PDS5A, TOGARAM2, TUBGCP2, EMSY, SLITRK4, EPAS1, RTP1, PGGT1B, GDF6, KNOP1, TIPRL, MARK2, C9orf152, VPS50, DCP1B, WASF2, LDB1, KCNJ3, MAGI2,
ATP6V1E1, COL22A1, KLHL32, POU2F3, BRD10, IL10, TTLL9, SULT2B1, CACNA1E, OPLAH, NEK3, SYT14, GOLM2, NAT8, POLR1D, XRCC2, PLPPR4, IBSP, SUSD2, DUSP18, GCFC2, SEC61B, ARHGAP35, RAB23, PDLIM7,
CARM1, C2orf80, PCLO, RNF10, HERC6, ZNF511, SMC1A, NMU, EPHB6, DCAF5, CPOX, SLC25A45, RSPH14, ARHGAP30, CHCT1, ARRDC2, PPIG, ABLIM1, EXTL1, POLR2K, ABCB7, IGFBP4, DYNC2LI1, RPS6KA2, ZIC4,
SPO11, ONECUT1, LMTK2, ZNF217, RAD50, DDIAS, SHBG, MYLK3, KLHDC8B, UBXN1, WDR82, FANCD2OS, STRN3, LZTS3, PSMA1, TOMM40, NDRG3, RGMB, NPL, USP51, DNASE1L2, AP1AR, DGKI, NQO1, RTN4IP1,
PJA2, CHMP3, MED13L, UGT2A1, ZNF426, SLC26A3, PRRC2B, MAEL, IFT54, DDX46, CLDN2, LOC102288414, YWHAH, MEOX1, OIP5, SAG, NT5C3A, PPP2CA, WWP2, QTMAN, SCN9A, CEBPE, CD2AP, COX17, GCAT,
MYRIP, DPPA2, CYP3A7, BTBD16, PRRG3, CAMTA2, CLOCK, TBC1D5, BRPF3, SLC47A1, CSTA, CNRIP1, NECTIN3, MAN2A1, SLC11A1, DYDC2, CBR4, NSD3, INTS3, OR52B4, WRAP53, TMEM263, TTC28, UMODL1, LIMS2,
NSG2, MGAT4B, CNPPD1, GABRB2, PPEF2, TNFSF8, TRPC6, TNFRSF13B, PPT1, KIAA0040, INTS10, NHLH1, PTPN1, JRKL, HACE1, ZFP1, TRAK1, GRK2, CLEC4G, SLC22A14, ZFR2, LIN37, SUMO1, ANKRD17, SMPD4,
KCNQ5, ASB15, PAK1IP1, KDM3A, TBC1D22B, GPATCH2L, ZNF648, AQP5, TAPT1, PIN1, SLITRK3, FILIP1L, KPNA1, ZNF526, LASP1, ITCH, MTO1, ENOPH1, KIF11, CLIC3, CMTM2, CTXN1, SLC41A2, SOAT2, FERMT1,
MCPH1, SPRY2, LAT2, GGA2, MTPAP, UNC13B, NEO1, KHSRP, ABCB6, PIP4K2A, TIAM2, TAF1D, TAF9B, PKD1L2, MRPL38, METTL8, NIPSNAP1, SLC35C1, CTLA4, CHTF18, NOP58, POLDIP2, PCGF2, CCDC92, ZFAND4,
MARS2, ATP2A2, TJP1, ZFP2, ST8SIA2, PLA2G2E, NACC1, PSMG3, FHIP1B, TMEM231, TBK1, LOC100129924, SDF4, BCL2A1, NXPE4, SLC38A7, BMX, DPP10, APOBR, CD300E, SLC30A10, CCDC27, ST6GAL2, RNF38, IGSF8,
ODAM, PACSIN3, SLC30A1, COG4, COQ8A, PGBD5, RPL19, MCL1, GUCD1, ANGPTL3, H1-3, NSF, KRT77, PADI2, LYAR

Low expression (370):
LNPEP NRSN2 POU2AF2 CCDC187 CDKN1B EIF2AK4 CD3E TMPRSS15 HIF1A LRRC1 GNAT1 CCNA2 AGPAT2 NTF3 SLC31A2 MYH7 FLYWCH2 BBS10 BAZ2B DTX3 DBI IL1B HEPACAM HNF1A SHKBP1
UBE2C YIPF7 ZNF606 DRD2 ZNF773 CIDEC GABRP PKP1 SARNP TSSK1B IL21 PCTP SLC45A3 CROT CCDC157 ZNF449 ARHGAP22 SPINK5 SERPINH1 HMCN1 NRL FNBP1 GPR84 NXPE2 WDR33
APOA1 TUBB4A AGA BTLA TXK TSTD1 C12orf56 TH MYO1D MRRF AMER1 NEUROD4 LHX4 FBLN1 CCPG1 RGS3 H2BC10 SPATA19 ZC3H8 RNF208 EVI2A CDC25A ERLIN2 SPRY1 PDZK1IP1
P2RX5 PLTP ZHX1 USP54 STARD9 SLC36A4 PARVG MYO1G SCARA5 TMEM61 TYMS CPA6 GBP3 SRMS FKBP14 TERB1 GTSF1 LMO1 ICOS FAM120B FGL2 DDX17 TSPAN9 DACH1 GAS2
PTGR2 BCL2L12 LRCH4 CHMP2A RAB7A RAB30 CA7 EIF4G2 SLC25A36 ACOT8 TRIM59 BTN1A1 ALDOA SPTLC2 B3GNT4 C1QTNF6 SOX10 GNGT2 CDC42EP1 BANF2 SRPK1 MAP1B CD79B TMEM100 ALG14
FTCD AIG1 BCAP31 NAALAD2 BPI ZNF638 MAST2 CHGB CD300LF BEND7 KLKB1 DLL1 CA1 KCTD5 PHF10 ZBTB20 CBX1 RPS27L RPS27A LATS2 BHMT2 PRPF4 PLCD4 C5 FFAR2
RERE NAAA CDKN2D AXL CAPS2 STEAP4 OGDH FASTKD4 ATP2C1 TM9SF2 STAC2 SPATA18 CST7 RDX ESRRB UBIAD1 CD274 LTBP3 KCNA7 RERG WIF1 TMEM125 SEMA4D BRAF HEATR5A
CARNS1 ITGB4 LOC728392 GDPD5 PATL1 EGF GRINA POP4 ALOX5AP GHRHR RPL35A ARMH1 PRLR NUDT21 NIPSNAP3A AFG3L2 C6orf136 NDUFB10 ESYT1 FITM2 RHOG CCNA1 WDSUB1 BUB1B ATP5PO
GLYAT AAAS ALDH5A1 GNG5 ARMH3 ANAPC13 LRWD1 UBP1 ZSWIM9 LCK TPMT OR51A7 GSTO1 NDST4 DNAJC15 COX10 C1orf162 IFT52 SEMA3B CACHD1 VPS37B DDX5 TIMP4 FOXJ3 XKR7
C18ORF21 IFT70A CARHSP1 FBXO44 SMARCAL1 PCOLCE2 ATP5PF ACSL6 SLC12A8 TMEM205 CHDH ING4 TMEM33 ARMCX1 RNF170 DTYMK SPMIP9 AKAP14 SDF2 GMPS CDH26 WBP4 SYT3 CD209 PLA2G5
LAMA1 CIMAP2 ATF4 MYH14 DMRT1 EAF2 MRGPRF PRKCSH ODAPH MRPL39 PPOX CNPY1 CA14 LMBR1L AMFR ARID1A TSPAN4 CALML4 GPRC5B COMMD5 CHRNA4 PHOX2B KANK1 CYP8B1 TNFRSF17
RASSF9 LARP1 PRR5L NGFR KCNJ16 RELB MPDU1 C1orf198 ABHD3 VDR RPS13 LIN28A HYAL3 CFAP119 TNNT3 ELAVL2 CPSF3 CACNG5 EVA1A TCEAL6 TACR1 TEAD2 OPRM1 SYT10 DSG2
MARF1 NOD2 BATF GJC3 THG1L HEXD ABL1 CCDC34 PEG3 SCG5 SLAIN1 RTL8B KRT76 MRPL13 P2RY2 BFSP2 EPS15L1 SLC44A1 KIF5B NUB1 RPS24 UBQLN1 RNASE4 PHGDH CBX4
ARL8A ARF1 PHKG1 SOX11 CYB561A3 FZD10 GMPR2 TBX15 ASB7 SLC51A EML6 C4orf51 ETNPPL TMEM101 LUC7L2 FBXO31 FGF1 SLC25A12 ZYX ADISSP CPLX1 PLEKHA8 CAST GATM CD300LD
NFE2L1 DNM3 LRRC49 SEMA3F PDE9A AKAP3 PLK1 ASB10 CRHR2 ZFAND2A NID1 NEUROD1 C3orf38 SERINC5 CD109 ACSBG1 TEX47 GCKR ADAMTS5 ATXN1
